IFIT3
Homo sapiens, Harmonizome dataset Pathway Commons Protein-Protein Interactions

interferon-induced protein with tetratricopeptide repeats 3.  (NCBI Entrez Gene Database, 3437)

Link: http://www.ncbi.nlm.nih.gov/gene/3437
Set type: interacting protein
Association: protein-protein associations from low-throughput or high-throughput protein-protein interaction data
Measurement: association by data aggregation

Genes (94):
- PABPC1 (poly(A) binding protein cytoplasmic 1)
- SAP25 (Sin3A associated protein 25)
- DNAJA2 (DnaJ heat shock protein family (Hsp40) member A2)
- PRKDC (protein kinase, DNA-activated, catalytic subunit)
- YBX3 (Y-box binding protein 3)
- PCCA (propionyl-CoA carboxylase subunit alpha)
- SNRPA (small nuclear ribonucleoprotein polypeptide A)
- HNRNPDL (heterogeneous nuclear ribonucleoprotein D like)
- RPL31 (ribosomal protein L31)
- MCCC1 (methylcrotonyl-CoA carboxylase subunit 1)
- DCD (dermcidin)
- IFIT1B (interferon induced protein with tetratricopeptide repeats 1B)
- RPLP1 (ribosomal protein lateral stalk subunit P1)
- CDKN2A (cyclin dependent kinase inhibitor 2A)
- LONP1 (lon peptidase 1, mitochondrial)
- SNRPD1 (small nuclear ribonucleoprotein D1 polypeptide)
- HNRNPL (heterogeneous nuclear ribonucleoprotein L)
- KPNA2 (karyopherin subunit alpha 2)
- YBX1 (Y-box binding protein 1)
- SEH1L (SEH1 like nucleoporin)
- IFIT5 (interferon induced protein with tetratricopeptide repeats 5)
- DBT (dihydrolipoamide branched chain transacylase E2)
- HNRNPC (heterogeneous nuclear ribonucleoprotein C)
- SNRPE (small nuclear ribonucleoprotein polypeptide E)
- MOV10 (Mov10 RNA helicase)
- SAP130 (Sin3A associated protein 130)
- XPO1 (exportin 1)
- TTLL12 (tubulin tyrosine ligase like 12)
- HNRNPA2B1 (heterogeneous nuclear ribonucleoprotein A2/B1)
- HNRNPD (heterogeneous nuclear ribonucleoprotein D)
- DSP (desmoplakin)
- RCN2 (reticulocalbin 2)
- SRSF7 (serine and arginine rich splicing factor 7)
- ECSIT (ECSIT signaling integrator)
- ILF3 (interleukin enhancer binding factor 3)
- SIN3A (SIN3 transcription regulator family member A)
- LPCAT1 (lysophosphatidylcholine acyltransferase 1)
- FANCA (FA complementation group A)
- DDX3X (DEAD-box helicase 3 X-linked)
- PCCB (propionyl-CoA carboxylase subunit beta)
- CDK4 (cyclin dependent kinase 4)
- RBMX (RNA binding motif protein X-linked)
- SF3B3 (splicing factor 3b subunit 3)
- TPM3 (tropomyosin 3)
- PC (pyruvate carboxylase)
- ACACA (acetyl-CoA carboxylase alpha)
- A2M (alpha-2-macroglobulin)
- SNRPB2 (small nuclear ribonucleoprotein polypeptide B2)
- HNRNPU (heterogeneous nuclear ribonucleoprotein U)
- RACK1 (receptor for activated C kinase 1)
- ILF2 (interleukin enhancer binding factor 2)
- SNRPB (small nuclear ribonucleoprotein polypeptides B and B1)
- S100A7 (S100 calcium binding protein A7)
- HNRNPA1 (heterogeneous nuclear ribonucleoprotein A1)
- SSB (small RNA binding exonuclease protection factor La)
- ISG15 (ISG15 ubiquitin like modifier)
- SNRPF (small nuclear ribonucleoprotein polypeptide F)
- PSEN2 (presenilin 2)
- HNRNPA3 (heterogeneous nuclear ribonucleoprotein A3)
- IFIT2 (interferon induced protein with tetratricopeptide repeats 2)
- TXN (thioredoxin)
- SNRNP70 (small nuclear ribonucleoprotein U1 subunit 70)
- MAST1 (microtubule associated serine/threonine kinase 1)
- MCCC2 (methylcrotonyl-CoA carboxylase subunit 2)
- RNF32 (ring finger protein 32)
- DEUP1 (deuterosome assembly protein 1)
- GRPEL1 (GrpE like 1, mitochondrial)
- SIN3B (SIN3 transcription regulator family member B)
- LRCH4 (leucine rich repeats and calponin homology domain containing 4)
- RAD23A (RAD23 nucleotide excision repair protein A)
- MATR3 (matrin 3)
- SNRPD3 (small nuclear ribonucleoprotein D3 polypeptide)
- SNRPA1 (small nuclear ribonucleoprotein polypeptide A')
- SRSF3 (serine and arginine rich splicing factor 3)
- APOE (apolipoprotein E)
- SAP30 (Sin3A associated protein 30)
- IFIT1 (interferon induced protein with tetratricopeptide repeats 1)
- APP (amyloid beta precursor protein)
- OGT (O-linked N-acetylglucosamine (GlcNAc) transferase)
- CYP2C8 (cytochrome P450 family 2 subfamily C member 8)
- SNRPC (small nuclear ribonucleoprotein polypeptide C)
- SNRPD2 (small nuclear ribonucleoprotein D2 polypeptide)
- NUCLEOLIN (nucleolin multifunctional protein)
- RFC1 (replication factor C subunit 1)
- PML (PML nuclear body scaffold)
- GTF2B (general transcription factor IIB)
- PABPC4 (poly(A) binding protein cytoplasmic 4)
- RBBP7 (RB binding protein 7, chromatin remodeling factor)
- TOE1 (target of EGR1, exonuclease)
- BRMS1 (BRMS1 transcriptional repressor and anoikis regulator)
- ZC3HAV1 (zinc finger CCCH-type containing, antiviral 1)
- HNRNPH1 (heterogeneous nuclear ribonucleoprotein H1)
- HNRNPAB (heterogeneous nuclear ribonucleoprotein A/B)
- CDC37 (cell division cycle 37, HSP90 cochaperone)
